Organism: Mus musculus (genes given as human orthologs)
Source: Harmonizome dataset MPO Gene-Phenotype Associations
Set type: phenotype
Association: gene-phenotype associations from phenotyping studies of knockout mice
Measurement: association by various assays depending on phenotype

Genes (14):
SCARF1, MTA2, TREX1, POLB, TNIP1, RASGRP1, CORO1A, DNASE1, MTUS1, LYN, FAS, FASLG, APOE, TBC1D10C

Set: increased susceptibility to systemic lupus erythematosus
greater likelihood that an organism will develop inflammatory connective tissue symptoms characteristic of lupus including skin rash, arthritis and inflammation of different organs (Mammalian Phenotype Ontology, MP_0004801)
Link: http://www.informatics.jax.org/searches/Phat.cgi?id=MP:0004801
